Disease: Neurologic Symptoms
Species: Homo sapiens
Database: DisGeNET, all sources
UMLS: C0235031
Class: Sign or Symptom

Score 0.3 or more (5):
ATP7A, GDNF, PITX3, ALDH5A1, CNDP1

Score 0.1 to 0.3 (2):
- TP73 (tumor protein p73)
- MECP2 (methyl-CpG binding protein 2)

Score below 0.1, mostly text-mined (226):
ARSA, CP, HTT, CSF2, FMR1, GJB1, LAMC2, NPC1, SOD1, SHANK3, ATM, FXN, HPRT1, IL6, MOG, PMM2, PRNP, PSEN1, QDPR, TBP, TPI1, TSC1, ADAMTS13, ACHE, AQP4,
CYP2B6, EGFR, ERBB2, GABPA, IL1A, IL1B, ATXN3, MTHFR, NFE2L2, PTEN, SOX10, CDKL5, SUOX, TNF, WFS1, XPA, XPC, ACP5, ACTA2, ACTB, ACY1, ADAR, ALAS1, ABCD1, ALDH3A2,
ANXA1, AR, ARG1, ARR3, ARSB, ARSD, ATP1A3, ATP7B, ADGRB2, BRCA1, BRAF, CACNA1A, CAST, CASR, CAT, CD9, CLCN7, CLU, CSTB, CXADR, CYP27A1, DBH, DFFA, CYB5R3, DPYD,
TOR1A, EDA, ELAVL2, ERCC5, FAAH, FOLR1, MTOR, GAPDH, GBE1, GCDH, GFAP, GLB1, GRIA2, GSS, HADHA, CFH, HGF, HIP1, HMGB1, HSPA4, DNAJB1, IDS, IDUA, IGFALS, IL10,
IL13, ITGA2, ITIH4, JAK2, KCNJ2, KCNJ11, KCNN2, LIMK1, LMNA, LSS, LTA, MPV17, NOTCH3, NPHP1, OPA1, PAH, PGK1, PGM1, PIK3CA, PIK3CB, PIK3CD, PIK3CG, POLG, PON1, POU3F2,
PRKAR1A, PRL, PTH1R, RAB27A, REN, RENBP, RPS6KB1, RPS27, SORT1, S100B, SAA1, ATXN1, CCL2, CXCL11, SLC1A2, SLC2A1, SLC6A4, SLC20A2, SNCA, SOX1, SOX2, SPG7, STAT1, STAT2, SURF1,
SYN1, TCF4, TCF21, TFF1, TGIF1, NKX2-1, TK2, TRPS1, TSC2, TTK, TTPA, UGCG, VEGFA, VWF, CLIP2, ZNF135, CUBN, AP3B1, PROM1, MTMR2, CYP7B1, HAND2, TECPR2, MFN2, NR1I3,
HDAC6, TRIM13, STUB1, CCL26, WARS2, TUBA1B, HAX1, COG5, CXCL13, NPC2, RAI1, GJB6, TMED2, TPPP, CHP1, LARS2, TARDBP, SLC39A14, SMUG1, FBXO7, MTO1, MMACHC, OSTM1, IL23A, AHI1,
ZSWIM6, TRPV4, NEUROG2, SLC39A8, IRF2BPL, UPF3B, UPF3A, CORO7, ICE2, PANK2, OPA3, GTPBP3, RTN4IP1, MLIP, NLRP3, NRSN1, ARX, DNAJB1P1, MPEG1, MIR126, MIR223, CISD2, CXADRP1, AK6, PCAT2,
H3P19
